Organism: Homo sapiens
Source: Gene Ontology annotations
Aspect: biological process
Evidence codes: IBA biological aspect of ancestor; IEA electronic annotation; IMP mutant phenotype; ISS sequence or structural similarity

Genes annotated directly (6):
- SCAPER (S-phase cyclin A associated protein in the ER): acts upstream of or within, IMP PMID:28794130
- TTLL5 (tubulin tyrosine ligase like 5): acts upstream of or within, IMP PMID:24791901
- ZNF513 (zinc finger protein 513): involved in, IMP PMID:20797688
- RD3 (RD3 regulator of GUCY2D): involved in, ISS; IBA
- DLL1 (delta like canonical Notch ligand 1): involved in, ISS; IEA
- CHD7 (chromodomain helicase DNA binding protein 7): involved in, IMP PMID:15300250

Genes annotated directly: involved in, ISS (6):
NPHP1, POU4F2, RORB, SKI, SOX8, SOX9

Genes annotated directly: involved in, IBA (8):
PAX6 PAX4 RP1 PDE6A RP1L1 CNGA3 PDE6B SAXO6

Genes annotated directly: involved in, IEA (8):
- DTNBP1 (dystrobrevin binding protein 1)
- HPCA (hippocalcin)
- LHX1 (LIM homeobox 1)
- CALB1 (calbindin 1)
- SLC1A1 (solute carrier family 1 member 1)
- DCX (doublecortin)
- XRN2 (5'-3' exoribonuclease 2)
- SERPINF1 (serpin family F member 1)

Further genes annotated to more specific terms (62):
RS1 SDK1 TSPAN12 CRB2 TBC1D32 PDGFRB CLDN3 CRB1 TFAP2B BMPR2 RDH13 RPE65 SDK2 LRP5 SMARCA4 MED1 SAMD7 PDGFRA CASP2 PTPRM FZD4 CYP1B1 ACTL6A TFAP2A PROX2
CLDN19 SAMD11 USP45 ATP8A2 THY1 PROX1 PTF1A HIPK2 BBS4 TGFB2 PSEN1 DSCAM BSG SLC17A7 ZHX2 NRL PAX2 ATP2B4 ACVR2B GPM6A FOS PER2 NEUROD1 FOXN4 NRP1
PROM1 MFSD2A TOPORS RBP4 NEUROD4 ATOH7 COL4A1 HIPK1 SLC17A8 SMARCD3 MEGF11 ACVRL1

GO term: retina development in camera-type eye
The process whose specific outcome is the progression of the retina over time, from its formation to the mature structure. The retina is the innermost layer or coating at the back of the eyeball, which is sensitive to light and in which the optic nerve terminates.
Identifier: GO:0060041
Synonyms: retina development in camera-style eye
Parent terms: is a animal gross anatomical part developmental process; part of camera-type eye development
Child terms with annotated genes: retinal pigment epithelium development (6); neural retina development (48); retina morphogenesis in camera-type eye (37); retina vasculature development in camera-type eye (10)
